GO term: spermidine synthase activity
Species: Danio rerio
Database: Gene Ontology annotations
Description: Catalysis of the reaction: S-adenosylmethioninamine + putrescine = 5'-methylthioadenosine + spermidine.
Identifier: GO:0004766
Parent terms: is a transferase activity, transferring alkyl or aryl (other than methyl) groups
Aspect: molecular function
Evidence codes: IBA biological aspect of ancestor; IEA electronic annotation

Genes annotated directly (1):
- srm (spermidine synthase): enables, IEA; IBA
